Z4.appappa hermaprodite
Caenorhabditis elegans, Alliance of Genome Resources curated wild-type expression

Posterior epithelial sheath cell of proximal arms, have muscle fibers, and of pedigree Z4.appappa.

Identifier: WBbt:0004460
Parent terms: is a posterior epithelial sheath cell of proximal gonadal arms

Genes expressed here (1):
- lin-12 (lin-12/Notch intracellular domain): (Nematoda Life Stage, in situ reporter) PMID:8647389
